# Muscle Spasticity

Organism: Homo sapiens
Source: DisGeNET, curated associations
Class: Sign or Symptom

Associated genes (5):
- SPAST (spastin): score 0.46; GENOMICS_ENGLAND; 1 papers
- EIF2B5 (eukaryotic translation initiation factor 2B subunit epsilon): score 0.40; GENOMICS_ENGLAND; 1 papers
- PQBP1 (polyglutamine binding protein 1): score 0.40; GENOMICS_ENGLAND; 1 papers
- ACTL6B (actin like 6B): score 0.40; GENOMICS_ENGLAND; 1 papers
- CNR1 (cannabinoid receptor 1): score 0.30; CTD; 1 papers

UMLS: C0026838
